GO Molecular Function Annotations 2015
Organism: Homo sapiens
Source: Harmonizome

## cholestanetriol 26-monooxygenase activity
Catalysis of the reaction: 5-beta-cholestane-3-alpha,7-alpha,12-alpha-triol + NADPH + O2 = 5-beta-cholestane-3-alpha,7-alpha,12-alpha,26-tetraol + NADP+ + H2O. (Gene Ontology, GO_0047749)
Genes: CYP27A1

## n-acylneuraminate cytidylyltransferase activity
Catalysis of the reaction: CTP + N-acylneuraminate = diphosphate + CMP-N-acylneuraminate. (Gene Ontology, GO_0008781)
Genes: CMAS, NANS

## cholesterol monooxygenase (side-chain-cleaving) activity
Catalysis of the reaction: cholesterol + reduced adrenal ferredoxin + O2 = pregnenolone + 4-methylpentanal + oxidized adrenal ferredoxin + H2O. (Gene Ontology, GO_0008386)
Genes: CYP11A1

## 3alpha,7alpha,12alpha-trihydroxy-5beta-cholest-24-enoyl-coa hydratase activity
Catalysis of the reaction: (24R,25R)-3alpha,7alpha,12alpha,24-tetrahydroxy-5beta-cholestanoyl-CoA = (24E)-3alpha,7alpha,12alpha-trihydroxy-5beta-cholest-24-enoyl-CoA + H2O. (Gene Ontology, GO_0033989)
Genes: HSD17B4

## mutsalpha complex binding
Interacting selectively and non-covalently with the mismatch repair complex MutSalpha. (Gene Ontology, GO_0032407)
Genes: ATR, MLH1, MUTYH, PMS2, TREX1

## volume-sensitive anion channel activity
Catalysis of the transmembrane transfer of an anion by a volume-sensitive channel. An anion is a negatively charged ion. A volume-sensitive channel is a channel that responds to changes in the volume of a cell. (Gene Ontology, GO_0005225)
Genes: CLCN3, TTYH1

## phosphatidate cytidylyltransferase activity
Catalysis of the reaction: CTP + phosphatidate = diphosphate + CDP-diacylglycerol. (Gene Ontology, GO_0004605)
Genes: CDS1, CDS2, TAMM41

## deoxyribodipyrimidine photo-lyase activity
Catalysis of the reaction: cyclobutadipyrimidine (in DNA) = 2 pyrimidine residues (in DNA). This reaction represents the reactivation of irradiated DNA by light. (Gene Ontology, GO_0003904)
Genes: CRY1, CRY2

## cysteinyl leukotriene receptor activity
Combining with a cysteinyl leukotriene to initiate a change in cell activity. Cysteinyl leukotrienes are leukotrienes that contain a peptide group based on cysteine. (Gene Ontology, GO_0001631)
Genes: CYSLTR2

## succinate-coa ligase (adp-forming) activity
Catalysis of the reaction: ATP + succinate + CoA = ADP + succinyl-CoA + phosphate. (Gene Ontology, GO_0004775)
Genes: ACLY, SUCLA2, SUCLG1

## interleukin-9 receptor activity
Combining with interleukin-9 and transmitting the signal from one side of the membrane to the other to initiate a change in cell activity. (Gene Ontology, GO_0004919)
Genes: IL9R

## beta-endorphin receptor activity
Combining with beta-endorphin, and transmitting the signal across the membrane by activating an associated G-protein. Beta-endorphin is a peptide, 31 amino acids long, resulting from processing of the precursor proopiomelanocortin (POMC). (Gene Ontology, GO_0004979)
Genes: OPRM1

## anti-mullerian hormone receptor activity
Combining with anti-Mullerian hormone to initiate a change in cell activity. (Gene Ontology, GO_1990272)
Genes: AMHR2

## uracil binding
Interacting selectively and non-covalently with uracil. (Gene Ontology, GO_0002058)
Genes: DPYS

## proline racemase activity
Catalysis of the reaction: L-proline = D-proline. (Gene Ontology, GO_0018112)
Genes: L3HYPDH

## hyaluronan synthase activity
Catalysis of the reaction: UDP-D-glucuronate + UDP-N-acetyl-D-glucosamine = [beta-N-acetyl-D-glucosaminyl-(1->4)-beta-D-glucuronosyl-(1->3)](n) + 2n UDP. (Gene Ontology, GO_0050501)
Genes: HAS1, HAS2, HAS3, HYAL1

## urocanate hydratase activity
Catalysis of the reaction: 4-imidazolone-5-propanoate + H(+) = trans-urocanate + H(2)O. (Gene Ontology, GO_0016153)
Genes: UROC1

## hydroxypyruvate reductase activity
Catalysis of the reaction: D-glycerate + NADP+ = hydroxypyruvate + NADPH + H+. (Gene Ontology, GO_0016618)
Genes: GRHPR

## protein-lysine 6-oxidase activity
Catalysis of the reaction: peptidyl-L-lysyl-peptide + H2O + O2 = peptidyl-allysyl-peptide + NH3 + hydrogen peroxide. (Gene Ontology, GO_0004720)
Genes: LOX, LOXL2, LOXL3, LOXL4

## rna polymerase iii transcription factor binding
Interacting selectively and non-covalently with an RNA polymerase III transcription factor, any protein required to initiate or regulate transcription by RNA polymerase III. (Gene Ontology, GO_0001025)
Genes: HDAC4, HDAC5, MTOR, RPTOR

## s-acetyltransferase activity
Catalysis of the transfer of an acetyl group to a sulfur atom on the acceptor molecule. (Gene Ontology, GO_0016418)
Genes: DLAT, FASN

## dolichyl-phosphate beta-d-mannosyltransferase activity
Catalysis of the reaction: GDP-mannose + dolichyl phosphate = GDP + dolichyl D-mannosyl phosphate. (Gene Ontology, GO_0004582)
Genes: DPM1, DPM2, DPM3

## oxoglutarate:malate antiporter activity
Catalysis of the transfer of a solute or solutes from one side of a membrane to the other according to the reaction: oxoglutarate(out) + malate(in) = oxoglutarate(in) + malate(out). (Gene Ontology, GO_0015367)
Genes: SLC25A11

## l-malate dehydrogenase activity
Catalysis of the reaction: (S)-malate + NAD+ = oxaloacetate + NADH + H+. (Gene Ontology, GO_0030060)
Genes: MDH1, MDH2

## malate transmembrane transporter activity
Catalysis of the transfer of malate from one side of the membrane to the other. Malate is a chiral hydroxydicarboxylic acid, hydroxybutanedioic acid. The (+) enantiomer is an important intermediate in metabolism as a component of both the TCA cycle and the glyoxylate cycle. (Gene Ontology, GO_0015140)
Genes: SLC25A11

## malate dehydrogenase (decarboxylating) (nadp+) activity
Catalysis of the reaction: (S)-malate + NADP+ = pyruvate + CO2 + NADPH + H+. (Gene Ontology, GO_0004473)
Genes: ME1, ME3

## malate dehydrogenase (decarboxylating) (nad+) activity
Catalysis of the reaction: (S)-malate + NAD+ = pyruvate + CO2 + NADH + H+. (Gene Ontology, GO_0004471)
Genes: ME1, ME2, ME3

## platelet-derived growth factor-activated receptor activity
Combining with platelet-derived growth factor and transmitting the signal across the plasma membrane to initiate a change in cell activity. (Gene Ontology, GO_0005017)
Genes: PDGFRA, PDGFRB, PDGFRL

## calcitonin gene-related peptide receptor activity
Combining with a calcitonin gene-related polypeptide (CGRP) to initiate a change in cell activity. (Gene Ontology, GO_0001635)
Genes: CALCRL, CRCP

## malate dehydrogenase (nadp+) activity
Catalysis of the reaction: (S)-malate + NADP+ = oxaloacetate + NADPH + H+. (Gene Ontology, GO_0046554)
Genes: MDH2

